Organism: Homo sapiens
Source: miEAA, GO Annotations indirect mature

microRNAs (82):
- hsa-miR-3689a-3p
- hsa-miR-6742-5p
- hsa-miR-490-3p
- hsa-miR-1273h-5p
- hsa-miR-16-5p
- hsa-miR-6785-5p
- hsa-miR-5580-3p
- hsa-miR-503-5p
- hsa-miR-3689c
- hsa-miR-7-1-3p
- hsa-miR-424-5p
- hsa-miR-6871-5p
- hsa-miR-6715b-5p
- hsa-miR-30a-5p
- hsa-miR-7-2-3p
- hsa-miR-92a-2-5p
- hsa-miR-4514
- hsa-miR-93-5p
- hsa-miR-30b-5p
- hsa-miR-186-5p
- hsa-miR-4742-5p
- hsa-miR-890
- hsa-miR-646
- hsa-miR-494-3p
- hsa-miR-6747-5p
- hsa-miR-6884-5p
- hsa-miR-129-5p
- hsa-miR-6779-5p
- hsa-miR-4478
- hsa-miR-4737
- hsa-miR-30c-1-3p
- hsa-miR-6883-5p
- hsa-miR-6507-5p
- hsa-miR-342-5p
- hsa-miR-15a-5p
- hsa-miR-30b-3p
- hsa-miR-4747-5p
- hsa-miR-4524b-5p
- hsa-miR-30c-5p
- hsa-miR-6819-5p
- hsa-miR-3689b-3p
- hsa-miR-155-5p
- hsa-miR-30d-5p
- hsa-miR-450a-5p
- hsa-miR-6799-5p
- hsa-miR-608
- hsa-miR-7977
- hsa-miR-6788-5p
- hsa-miR-4790-3p
- hsa-miR-183-5p
- hsa-miR-4651
- hsa-miR-935
- hsa-miR-7106-5p
- hsa-miR-6838-5p
- hsa-miR-6812-5p
- hsa-miR-5196-5p
- hsa-miR-887-5p
- hsa-miR-6737-5p
- hsa-miR-497-5p
- hsa-miR-15b-5p
- hsa-miR-30c-2-3p
- hsa-miR-7851-3p
- hsa-miR-24-3p
- hsa-miR-6780a-5p
- hsa-miR-5583-3p
- hsa-miR-30e-5p
- hsa-miR-4284
- hsa-miR-4697-3p
- hsa-miR-149-3p
- hsa-miR-103a-3p
- hsa-miR-4692
- hsa-miR-421
- hsa-miR-4728-5p
- hsa-miR-195-5p
- hsa-miR-4664-5p
- hsa-miR-665
- hsa-miR-4269
- hsa-miR-223-3p
- hsa-miR-4524a-5p
- hsa-miR-4524a-3p
- hsa-miR-485-5p
- hsa-miR-3929

microRNA set: positive regulation of histone H3-K9 methylation (GO:0051574)
